dTMP kinase activity
Bos taurus, Gene Ontology annotations

Catalysis of the reaction: dTMP + ATP = dTDP + ADP.

Identifier: GO:0004798
Synonyms: thymidylate kinase activity
Parent terms: is a deoxynucleoside phosphate kinase activity, ATP as phosphate donor
Aspect: molecular function
Evidence codes: IBA biological aspect of ancestor; IEA electronic annotation

Genes annotated directly (1):
- DTYMK (deoxythymidylate kinase): enables, IEA; IBA
